Organism: Mus musculus
Source: Gene Ontology annotations
Aspect: biological process
Evidence codes: IEA electronic annotation; IGI genetic interaction; IMP mutant phenotype; ISO sequence orthology

Genes annotated directly (7):
- Ager (advanced glycosylation end product-specific receptor): involved in, ISO
- Capn10 (calpain 10): acts upstream of or within, IMP PMID:15044459
- Eif2s1 (eukaryotic translation initiation factor 2, subunit 1 alpha): involved in, ISO; IEA
- Hdac1 (histone deacetylase 1): involved in, IEA
- Hdac3 (histone deacetylase 3): involved in, ISO
- Isl1 (ISL1 transcription factor, LIM/homeodomain): involved in, ISO; IEA
- Spop (speckle-type BTB/POZ protein): acts upstream of or within, IGI with Pdx1 (positively regulates type B pancreatic cell apoptotic process) PMID:20679732

GO term: positive regulation of type B pancreatic cell apoptotic process
Any process that activates or increases the frequency, rate or extent of type B pancreatic cell apoptotic process.
Identifier: GO:2000676
Synonyms: positive regulation of pancreatic B cell apoptosis; positive regulation of pancreatic beta cell apoptosis
Parent terms: is a positive regulation of epithelial cell apoptotic process; is a regulation of type B pancreatic cell apoptotic process
Regulates: positively regulates type B pancreatic cell apoptotic process
